HEY1 (hes related family bHLH transcription factor with YRPW motif 1) (part 6 of 6)
Homo sapiens, GTRD 20.06

Method: at least one ChIP-seq meta-cluster of the factor in the promoter, -1000 to +100 bp from the transcription start site

Bound genes, continued:
ICAM2, YKT6, SPSB1, ITGA6, AC079801.1, SLC10A3, RAMP2, TMEM132A, KIF26A, CHMP4A, C12orf75, MAST4, CLDND1, SNORD12C, SUSD4, SMNDC1, UBE2E2-DT, SEZ6L2, SAR1A, ENSG00000179082, AC034102.6, VAMP7, OSTF1, NANP, PAG1,
MRPS33, PRKCZ-DT, TMEM18-DT, ZNF559-ZNF177, EDRF1, CUL4A, IPO13, AARSD1, RAB33B, RUSC1, GFM1, SOCS5, ZXDB, ENSG00000281873, CLCN5, LINC01315, ENSG00000279257, ALDH7A1, TBC1D17, ADTRP, RBL1, TUBGCP6, GINS2, RCC2, UBAC2-AS1,
MDH1, FAM86DP, TP53INP1, MPI, ENSG00000273047, MKNK2, AC140725.1, PARP15, FBXO34, BBIP1, SYCP2, ENSG00000263627, PLA2G12B, ENSG00000259285, LOC105372295, CNP, ANKRD23, PHLDA1, RNF170, TM9SF4, TMEM205, DNAJA2, LOC730668, SMARCE1, LINC02541,
ENSG00000163602, LDHD, CNBD2, IQGAP2, MRPL39, ENSG00000212978, LAMTOR1, TBC1D9, RPS12, WNT10B, ELP4, TRIM28, ENSG00000224311, GPR176-DT, NPRL2, ZBTB5, INPP4A, METTL21A, AC019254.1, FMR1-AS1, TAMM41, LRRC57, TRIM45, TMBIM6, DDB2,
IFT52, SESN2, UBR3, ZNF816-ZNF321P, ENSG00000256632, ENSG00000225407, GIGYF2, TMEM100, GTPBP4, CD7, GBX2, RASAL2-AS1, CACNA2D2, TM9SF3, H4C4, AP000692.2, AL360182.2, ENSG00000165121, ENSG00000232480, ENSG00000258285, LNCTAM34A, FRAS1, MORN5, AC008734.2, HOXA4,
ZYX, TSEN2, ALAD, CPEB2-DT, ENSG00000251569, PPP5D1P, GOLGA6L2, RNVU1-4, AC006213.2, FLJ38576, PABIR2, NKIRAS1, SELENOS, AL645608.1, ESPN, GOLIM4, SLC35C1, STC2, UBAP2L, MED4, MORC2, DEGS1, ZBTB37, SRR, RNU2-55P,
ATXN7L3, ARMH1, ERGIC2, SLC19A3, TIMP3, CATIP, ALKBH3, APOBEC3B, ENSG00000259132, CSAG4, LOC101927572, GNB2, SYNGR3, LATS1, SNAP23, TOM1L1, TRIM37, PHF8, ZNF530, MYD88, FIGN, RAD9B, IL1R1, RPS6KC1, IRF6,
CDC42, ZNF146, BTAF1, ENSG00000244560, ELL3, SLC17A9, ENSG00000215110, GLTP, SRI, LPCAT4, VAPA, ENSG00000272277, APOOL, RPS10-NUDT3, PRECSIT, ECHDC3, LINC02366, CRIP2, ZNF674-AS1, FBXO17, PKLR, ENSG00000249746, RNU2-68P, HSPA4L, NECAP1,
LINC00910, ENSG00000261832, AC120024.1, AC063976.1, AC068987.2, MIR1282, GALM, AC040174.1, TMEM175, ANKHD1-DT, ENSG00000231187, H2AC25, NSDHL, UGDH, KBTBD6-DT, ENSG00000218617, RNA5SP195, TANGO2, AXL, ARL6IP5, PNPT1, VCP, TM7SF2, PHLDB2, DNAAF19,
ENSG00000272192, BOP1, VPS37A, SNCG, PLEKHM2, DCAF11, ZNF771, ENSG00000253853, PDCD2, SAXO3, WDR45B, CHLSN, H2BC14, MCM3AP-AS1, ZNF800, ARMC5, ZYG11B, ARAP2, ENSG00000280987, ENSG00000227036, TMEM143, ZNF407-AS1, PPP1R9A, MIR6821, IL9RP4,
PHAF1, WDR20, HSPA5, DHCR7, COX10, AC108868.2, RUNX2, PRKAB1, EIF2B4, RGS12, OPN3, RNU1-65P, GYG1, LOC107985532, KIF22, BTN3A2, CDCA8, MAP7D1, UNC50, SNRPF-DT, NUMA1, WEE2-AS1, ABCF1, ENSG00000234685, FABP5,
TMEM117, LINC03065, PCK2, IRAK2, KCNN2, ATP6V0D1, DNAJC25-GNG10, CHP2, MYCBP2, CDKN1A, PLPPR3, SYNJ2BP-COX16, EXOC3, RBM14-RBM4, EIF4G2, ENSG00000228695, LINC01273, ENSG00000272869, KLHL9, MTRF1L, EML2, ZNF766, KIF3A, ZC3H6, RPS6KL1,
MOSMO, ANXA2R, WASH3P, CD74, TNNI3, HPS5, DLL1, PHC2, EEF2KMT, AIMP1, BRD10, DNAJC8, TSPAN8, LOX, FGFBP3-AS1, AGBL4-AS1, IFI30, AQP6, ARHGEF7, CFAP263, PRRG2, CSTA, TMBIM1, VASH2, BCAN-AS2,
ENSG00000282840, KDM3A, SAA4, PIK3CD-AS2, LMBR1, CITED4, ABCC4, RPP40, SHFL, SLC23A1, C11orf71, GPR157, PLCH1-AS1, ENSG00000259347, LYSET, LOC102723324, CMTM3, TNFRSF1B, ENSG00000228293, THEM6, KPNB1-DT, MIR4659B, DNAI4, RNASET2, SMIM1,
AC027031.2, C19orf73, CCNC, AVPR1B, TIAL1, PGP, ENSG00000257221, RAB5B, AL392046.1, ACTN1-DT, TRIM38, ENSG00000225398, YIF1B, C19orf44, EDA, CARD6, RNU1-56P, ENSG00000230695, CUL5, ZNF781, AUP1, MEGF8, VPS41, ZNF385D-AS1, NQO1,
ZNF611, H2BC4, MGAT2, ZNF217, RRP36, SFT2D3, POGLUT2, FBXW8, NOS3, MMP15, WAPL, ARNT, IER3IP1, HSPG2, LINC02611, HNRNPF, PIGV, USP46-DT, C11orf68, MYDGF, CTTN, BCAR3, STAG3L1, SH3D19, ENSG00000224467,
NLRP6, AL139035.1, TBX1, APBA2, CEP164, SGPP1, MMACHC, ENSG00000169093, CCDC28A-AS1, DRC10, EIPR1, RPS3P5, GPR161, RPL22, ZBED5, PROSER1, RNA5SP493, HNRNPLL, DDX25, BRME1, ARL17B, ATG4C, FAM20C, GPATCH11, SAV1,
EHD3, SNHG31, AGO2, CATSPER2P1, CENPV, EMP2, AC009812.1, METTL27, ZNF429, UBA5, SLC5A3, TMPRSS9, SLC2A2, ZPR1, DNAI1, HLA-A, NCK1, HSP90AB1, ENSG00000253227, ANKRD10, VEZT, ENSG00000251526, ZNF25, SIAH1, AC117386.2,
ARHGAP42, UBE2L5, BLM, ENSG00000260101, ANAPC5, LURAP1L, DIO1, ENSG00000258655, CPAP, GRHL1, HYOU1, ACAD10, GDPGP1, NSD3, AFF1, ARHGAP29-AS1, ENSG00000253981, ENSG00000268266, LRRFIP2, RNF44, MEAK7, ENSG00000227540, MPND, ZNF266, PRM3,
ENSG00000139323, PIGU, PAIP2B, LINC02281, LOC283683, TTC32, MTCH2, CYTH2, SETBP1-DT, ZNF75D, PARD3B, RAB30, PPP1R8, PACRGL, SERAC1, TRIM29, DDI2, VDAC3, CREB3L2, ZNF547, PXK, FUS, MIDEAS, AC106028.5, BLTP3B,
CWC25, PLCXD1, AP1B1, DENND3, AC073957.1, E2F2, TMEM45A, GPSM3, COPS6, EXOC6, RGS16, LOC105274304, ENSG00000246898, SPCS3-AS1, COMMD5, TBC1D9B, GJB1, NCOA1, EMC7, ENSG00000267740, PLXNA2, ZNF408, ZNF691, LONRF1, XPOTP1,
LZTFL1, ATP2A1, XYLB, FUCA1, ENSG00000260156, PPP4R1, ALKBH2, CCNQ, SEC16A, SRCAP-AS1, RABGGTA, VWCE, FAM185A, NCS1, RPUSD2, CAMK2G, CCS, PPP3CB, HSP90B1, CHD1L, AC022098.2, BDH1, ENSG00000258186, ENSG00000230124, RPS7,
PLEKHH3, H4C11, WDR77, UQCC3, MECP2, PROM1, PHIP, IL17RE, ENSG00000280778, RPL10, ALG1L9P, ENSG00000225422, ENSG00000280717, INSIG1-DT, AL356488.2, ENSG00000270136, PGAM1, SPACA5, AC079949.1, P2RX6, RAB3GAP1, BEX2, CYB561, ARL5B, LINC01347,
RMND5A, AC108449.3, ENSG00000280414, ENSG00000245552, C5AR2, MBD3L1, ANKRD24, POP5, SRP14-DT, C21orf91, UGDH-AS1, VIM-AS1, LINC01962, ENSA, H2BC12, SVEP1, TAB1, ARPC1B, CPNE3, PANK3, H1-4, TM4SF19, LINC02268, HUS1, IGLV4-60,
ENSG00000230832, AC008753.2, SEPTIN7P1, WDR35, MAPK6-DT, TTF2, OAF, RNVU1-3, AL356309.1, BRCC3, ENSG00000260851, ATXN7L1, MAN2A1, ENSG00000280571, AC068831.6, MON2, PPBPP2, LNCMB1, LOC105376892, ZNF284, ENSG00000279865, SNORA80D, RAB8B, ACP5, H2BC26,
LEAP2, TCF24, ENSG00000203497, PHF10, AC013565.3, ABHD10, DPY19L4, VCF2, HNRNPR, RASA1, PSMA2, RBM4, GTF2B, CIITA, GLCE, PIK3CG, RELL2, MYO1B-AS1, GFAP, ZDHHC9, TNKS, MTR, BABAM2, C1QTNF1-AS1, PTP4A1,
WWC1, ENSG00000281548, RAB10, KDM6B, SMO, THRAP3P1, MRPL16, ATP5IF1, AL592071.1, ENSG00000258658, SMAD2, AP2B1, TLL2, MTCO3P12, ZSCAN22, RIF1, PLA2G4E-AS1, MIP, TNIP2, PLG, MIR4453HG, H2AC6, CRY1, RNU6-433P, EDARADD,
RELN, BLMH, PRKD3-DT, C8orf88, POLR3H, CAV2, HBE1, SRRM1, PTDSS1, NANOS1, RSU1, BCL7C, RALGAPA2, WWC2-AS2, ENSG00000145075, ZNF711, CTNNBIP1, ROGDI, TMEM216, HNF4A, ENSG00000269590, SNUPN, ATP6V0A2, QSOX1, MTMR3,
FAM32A, OSBPL9, GPR137, UBE2L3, HNRNPM, UGT2B4, ENSG00000264066, IFFO2, SNX1, FAM227A, MAP7D3, PPARG, ITPRIP, AP1AR, SNORA73A, MRPL36, HSD17B11, Telomerase-vert, LOC124903852, CTU2, TMEM177, FZD9, MYO15A, RNU6-1301P, MDM2,
GTF2IP4, LARS2, LINC02863, FBXO28, DIPK2A, MRPS5, RBM27, AL512604.3, CNN3, PMS2, CD83, IGFALS, ENSG00000258465, TSC22D4, ENSG00000267120, SLEAR, ENSG00000233255, ERMARD, IGLV1-40, MSTO1, S100PBP, NRDE2, ENSG00000279446, CDK5RAP2, APH1A,
UGGT1, S100A1, NLN, ABCC6, ENSG00000271002, FABP3, SLC9B1, CRELD1, BOK, VMAC, PSMD14-DT, CBLB, ADPGK, SLC1A5, BBS1, ENSG00000283151, CASP8, CNIH4, ENSG00000266913, MPV17L2, KHK, SURF6, ENSG00000259755, RAD51-AS1, BRMS1L,
DDB1, ZNF671, KIF3C, ZNF440, TP53I3, AC015849.2, SMIM19, PDE4A, MSL3P1, AL162385.2, KPNA6, POC5, CSRNP1, ENSG00000236816, ARHGEF3, FOLR1, AKAP7, C4orf46, PSPC1, DDX42, PTK6, UCK2, NXN, TGFBI, TMEM191A,
ENSG00000272384, ZFP1, LOC105369147, CCDC174, ENSG00000251537, EFHD2, KANSL3, RRP7BP, NAT9, EP400P1, METTL2A, C9orf78, AKIRIN2, SP4, CDC16, LYSMD3, GAMT, SLC25A32, NDUFA11, TRAPPC5, KICS2, GACAT1, TRIB2, STK33, PDZD8,
NHP2, CXCL3, DICER1, RAB29, CTHRC1, STK36, MAFF, RNU5F-1, AL355001.2, DTYMK, BAG5, VTI1A, COPS5, JADE2, PPT1, KLHDC8B, LOC100507053, NIPA1, FAM114A2, OSGIN2, ACOT9, IFT88, CAV1, SLC4A8, GNPTG,
ENSG00000259738, TTYH2, TMEM126B, ADI1, RIOX1, ENSG00000266364, TRIM71, P4HA1, TMEM59, ENSG00000248050, AL356441.1, GRB7, TVP23C-CDRT4, CFAP119, JMY, AC142472.1, GTPBP8, SDCBP2, GOLGA4, PSMB10, ENSG00000214433, ZNF8-DT, CHCT1, ZNF224, SF3B3,
PTPN6, CTSL, XRCC3, DDOST, PDE11A, ENSG00000228624, SPTSSA, GBA2, UFSP1, NR4A1, GOSR2, XPO4, RRAGC, PCSK6, PLXND1, ENSG00000242242, RNF144B, RAB11B, VAV1, LINC03146, TMEM212, PIGZ, KIF3B, TULP2, SMPD4P1,
AL137060.3, LOC101929408, NDUFA7, ENSG00000279140, LINC01694, SELENOW, SMARCA1, TMEM91, URI1, CLDN12, BTNL9, ZNF772, SACM1L, ZFTRAF1, FRG1, SEC63, PIBF1, ANP32E, RWDD1, ENSG00000267282, RANBP2, PRMT9, SLC22A23, TLN2, RFESD,
MIS18A, NPC1, KCTD6, AC006449.6, KIF20B, ESAM-AS1, MAD2L2, RAC3, ENSG00000258982, MED30, PTP4A3, AC010336.1, RAET1K, SLC9A7, HSBP1, ADPRHL1, EIF4EBP3, LIMS1, AC011466.1, GVQW3, SLC35E3, DAG1, HAT1, HBQ1, ZBTB35,
ENSG00000242814, CD58, AC058791.1, RELT, ENSG00000278982, ADAM8, DNAAF1, C17orf100, LINC01029, MTFR1L, GARIN5A, NRP1, CCDC116, RPUSD3, ALKBH5, ANKRD36B, AL139120.1, COX19, ENSG00000225774, ENSG00000225039, CAPZA2, UBE2T, EGR3, PHLDA3, EIF4B,
AC018904.2, NUDT3, HK1, AC084018.1, FAM151A, ENSG00000258957, CORO1B, CALD1, PPP1R35-AS1, PIGH, NALF1, LONRF3, ENSG00000233825, MMADHC-DT, ERLEC1, MOB1B, ODAD1, SYNJ2, AC243571.2, MRPL28, OPA3, FRMD8, ENSG00000280265, ENSG00000268750, DNAJC27-AS1,
ENSG00000233937, ZNF436, SRPRB, DUSP5, ENSG00000214826, TIMM8B, DPCD, LINC01229, TIPE1, CHST8, NCBP1, AL354707.1, AL356019.1, PHOSPHO2, ENSG00000269859, TMEM272, ENO3, SLC9A5, RPL4, FERMT1, SACK1A, AEBP2, CPLANE1, CYP4V2, TRAIP,
PPAN-P2RY11, TBC1D13, FHIP1A-DT, PTPN4, TUSC3, ATXN2, BEX5, ZFHX2, AC078909.1, TAF1, MSL2, AL732314.6, AC121338.2, LMAN1L, U2SURP, KRTAP5-7, RHOH, ADIPOQ-AS1, ENSG00000256861, RANBP3, AL008635.1, STX4, CEP295, ENSG00000279161, SLC12A2,
ENSG00000235924, MESD, LINC01970, ZDHHC16, GDAP1, PCBD2, PMPCB, TLCD4-RWDD3, ASAP3, STX12, TMEM134, RAB3IL1, ZNF687, CSNK1D, RNVU1-6, NABP1, SYNGR4, ENSG00000252211, PLA2G3, LPIN2, ITCH, ZNF19, GTF2IP12, SIVA1, ENSG00000257512,
OLMALINC, ENSG00000132204, MYO9B, RAD9A, C4orf36, TMEM18, CCDC125, CSRP2, CRIM1-DT, TTI1, KRT8, SRPK2, SASH1, ENSG00000223745, RPS6, MTERF3, ENSG00000255517, PGGT1B, PPP1R7, GALK2, CCDC59, GGPS1, PET117, RASSF8-AS1, ENSG00000176700,
CPNE7, PGM1, ATP6V1G1, ENSG00000130703, U2AF2, OXSM, TXNDC11, DNAJB5, DNAAF4, ENSG00000226212, RAD1, TEDC1, BRIP1, ENSG00000267858, AC136475.4, QSER1, AL158817.1, PDCL, GM2A, KCTD19, SNORA27, TOP6BL, ENSG00000227813, PHLDA2, KLHL5,
FCHSD1, SND1, DALRD3, CSPP1, TUBGCP5, GNPAT, TMEM50A, FOXO3, LINC03034, RABIF, AL359710.1, INTS13, SRCAP, PKIG, MITD1, RAC1, PWP1, BRIX1, RAB17-DT, SEPTIN7P11, BRWD3, HSPA12A-AS1, HNRNPA2B1, ENSG00000251026, METTL8,
C16orf46-AS1, AC090023.2, NDUFA8, RALGAPA1P1, ENSG00000267653, MAB21L3, NOL6, TWF1, ENSG00000237747, ABTB2, AZGP1, ARL5A, ZC3H8, CSTF2T, TMED3, AC106028.2, NCMAP, AC084018.2, ARID1B, ENSG00000274269, SESN3, RNF121, SNX14, IL17RD, ENSG00000242440,
PDCD6IPP2, H2AC17, NR3C1, PLEKHN1, ISY1-RAB43, CDC25B, HYMAI, RAMAC, ZNF251, TMEM67, ENSG00000175170, GMDS-DT, RNF11, SAMD13, SMC5, ECSIT, ATP6V0A1, ENSG00000178882, LINC02980, RBBP6, UBL7, MX1, LGR4, MOGAT1, ENSG00000263585,
ZNF670, AC115618.1, AC116021.1, CRYL1, TPK1, FMO5, POM121C, PSME3, FAM20A, DCAF8, H1-2, SPTLC2, USB1, TULP4, FUT1, LOC105369885, MRPL4, ENSG00000272663, CZIB, ACTMAP, TOMM5, RPS21-DT, ARID2, MYNN, SNORA50C,
AC105020.6, STK35, ENSG00000275645, CDC42EP1, ZDHHC12, AC078850.2, CHMP4C, TSEN34, AC080013.5, FDPS, AL391095.3, ENSG00000182912, PGAP1, FDXR, FBXO36, MIDEAS-AS1, PLA2G15, SNAP29, SHLD3, VWA7, ENSG00000228323, ENSG00000238279, VLDLR-AS1, ITFG2-AS1, FXYD2,
ZFP82, ANKRD13D, PRR7, IRGQ, CLCC1, MLLT10, AL035420.3, KIF7, ANP32A, IQGAP1, RNU11, LRRC45, SKIL, RTCB, ACTR10, FN3KRP, MAML2, KDM1A, COMMD1, EMC4, ENSG00000234678, ZNF675, CEP104, ENSG00000267278, TSPAN31,
ADPRM, ZNF221, MRPL20, GATC, SERGEF, SUOX, LAMTOR3, DEFB133, C2CD5, COQ6, RANBP9, ENSG00000264772, B3GNT8, ENSG00000223725, SPTA1, RARG, LINC02985, EMID1, DNAAF11, KLK13, GRAP2, NUBP2, EXOC7, ENSG00000235586, DHRS1,
CEP55, HERC3, IFNGR2, TMX2, ANKRD17, BRI3, RPS4X, PRXL2C, AL139383.1, MFF, TRIM52, HARS1, ATP6V1B1-AS1, RAD21-AS1, RTL6, FBXL19-AS1, RPL5, SUGCT, MIR148A, PTPN1, NDUFB7, AC119677.1, UBE2E1, NAALADL2, RPS2P6,
APTX, ENSG00000248925, BMAL2, TRIM62, PIF1, ZSWIM6, TFDP1, AC254629.1, ETV3, SLC22A11, MTF2, CYBC1, SSU72, PPM1K-DT, CXorf65, CRTC3, LOC124901499, AC005537.1, ANKRD11, TMEM230, PEMT, AL512625.2, ZNF594-DT, CISD2, PCOLCE,
METRNL, ENSG00000246889, SMG7, NHERF1, HGFAC, ENSG00000261349, GSDMD, RBM19, AL357033.3, PDCD4, LINC01644, AC020558.1, SPATS2, PURA, EPN2-AS1, CPD, SHROOM2, ENSG00000279283, METTL25, BBS7-DT, C9orf85, KAT5, TXNRD3, TAL1, CFAP20DC,
ANKLE2, LBH, PITRM1, LOC101927993, ENSG00000267422, EXO1, CTNNB1, ALDOC, CFAP298, NKX3-1, KDELR1, PARP6, PPP1CB, ENSG00000254536, RRP1B, FASTK, ANO6, ZNF473, FSAF1, ZNF770, LMF2, RNU2-5P, ZNF234, CBLN1, PPIC,
KHDRBS3, PIK3C2B, ZBTB4, GTF2I, C12orf57, GALNT10, FBXO42, SRRM2-AS1, R3HDM2, AC025283.2, A2M, SLC26A1, SORD, LOC105370103, CENPC, CCDC92, SHCBP1, ZFPM2, ASXL1, DLGAP5, KRTAP3-1, M1AP, ENSG00000272894, PAH, APOB,
ENSG00000235151, TTLL9, AL161772.1, SPCS2, ENSG00000242686, GAS7, FLOT1, CCDC88B, BAIAP3, MYL6B, ZNF280C, HMGA2, PON3, PAFAH1B2, AC242426.2, DMAC2, AL590133.1, LMO7-AS1, ELAPOR2, SDC4, RSRC2, ENSG00000270705, CAMSAP3, CCDC74A, NCKAP1L,
BET1, PTGES3, LENG8, GPNMB, KCNS3, ENSG00000239969, CARHSP1-DT, RPL23AP82, MAPK6, NET1, GADD45G, B4GALT6, FXYD5, SNRNP25, SMYD3, COPE, TEX264, BMF, MAG, DCUN1D1, TWSG1, ENSG00000248861, ETF1, FYRD1, FLVCR2,
CAB39L, DHRS2, SNHG10, ETNK1-DT, PRPF39-DT, ERI2, KAT8, PDPR2P, ETFB, TMEM170A, WT1-AS, POLR2E, TLE1-DT, CHKA, NDUFV1, TUBA4A, TMEM14A, FST, PAPOLG, MPHOSPH6, LOC124900375, AKAP2, NIPA2, RNF31, MCM5,
NDOR1, PAQR9, ARRDC3-AS1, PLEKHG4, ZNF112, ZNF562, AC008622.2, SIRPA, TLN1, SYN3, DRG2, SRRM5, PPP1R35, NARF, LARP4, RAP1GDS1, TBC1D4, ENSG00000279859, IMPA1, ENSG00000229167, LENG8-AS1, MIEF2, ISX, TST, ZNF395,
WDR83, NUDT9, ZNF213-AS1, PRKG1-AS1, ANKFY1, CALB2, TBCB, LPAR6, FBXL13, MTHFD1L, GPR63, AC114488.3, H1-5, LRCH1, PFKL, TMEM51, TTLL1, HPCAL1, CTSV, TMEM220-AS1, HGH1, TAS1R1, DNAJC6, CCNK, ATG2A,
PYURF, DISP1, SMIM14-DT, RPL6, FAS, ENSG00000273106, MBP, RCSD1, MTARC2, FAM43A, NBPF12, ATP2A2, NUDT14, KCNK1, ENSG00000282206, SPN, ZNF496, IQANK1, ENSG00000272195, BAG2, ENSG00000248235, CSNK2B, MILR1, SNX19, PRELID3B,
SPIDR, RNF24, SMIM24, TNKS2-DT, PPIL3, IFT57, RUBCN, ENSG00000269054, DNM2, LIF-AS2, LSM14B, ICA1, SCAF1, ACAP3, DTD2, FKTN, ZNF660, SERTAD1, RNU6-2, ENSG00000254829, ZNF302, SNRPF, POLG2, RNF138, AGPS-DT,
SLC2A14, SBNO1-AS1, PAM, ENSG00000238755, SPECC1, PDIA5, RUNX3, TNFSF12, SNHG11, POU6F2, SLC9A8, BET1L, ENSG00000243225, AC012485.2, GAB1, CHADL, ZBTB11-AS1, ZDHHC1, C1GALT1, CD55, LL0XNC01-250H12.3, DHRS7B, IGSF1, TMEM8B, ENSG00000260093,
AC004471.1, UBE2Q2P7, PLD6, ATAD1, MIR4754, C19orf38, ENSG00000262772, DNTTIP2, ZMYM6, HELLS, ENSG00000223475, ZNF449, NIT1, ENSG00000258941, AC136618.1, RHCE, RNU4ATAC, RN7SL274P, SLC19A1, ENSG00000232504, ACSL6, ZNF511-PRAP1, ESS2, UBE2Q2P1, ENSG00000253172,
LOC105370532, DAO, PCGF3, PPP2R5D, SDE2, ENSG00000250600, IRAK1, ENSG00000261514, DGKZ, ZNF256, FHL2, RDM1P5, IFT20, ENSG00000254692, ENSG00000225813, FAAH, RPL7P3, ATP5MK, ENSG00000227702, LINC00921, XPO5, ZNF236, BTG2-DT, TBX2, PHKA1,
LOC105370764, CASC11, ENSG00000280417, LINC02108, ZNF764, WBP11, ZNF805, TUBA3FP, OCEL1, DOK6, DDX56, AC092119.3, NUP37, ANKHD1, TCP11L2, PTBP1, SUGP2, CEP152, ENSG00000282907, PPM1F, C1orf122, PYCARD, GNMT, ATPAF2, GPR176,
CTSF, ADK, SETD4, NPM1, INO80B-WBP1, AL583722.1, SNX25, ZNF304, STX2, INTS3, BRI3BP, SAXO5, FAM229B, NAT14, UBE2E2, GBGT1, MTSS2, RABL2B, EEF2, MYL6B-AS1, POLR1E, ENSG00000233547, NSUN4, KRR1, C6orf89,
BAMBI, POMT2, HYI-AS1, TFCP2L1, DNAJC12, LIMS2, GSK3B-DT, NFYA, LINC01569, LOC124902723, ZCCHC8, AKAP9, POC1B-GALNT4, NOP10, TET2, LOC124906712, SET, TACO1, ZNFX1, AL022157.1, ERCC6L2-AS1, RNASEL, MAP2K6, ZCCHC9, RHBDL2,
DAP3, PPIEL, MT-TF, GDF11, HOGA1, TDRD7, COX4I1, ENSG00000213783, IL10RB, JMJD6, ATAD2, DYNC2I2, MIR4322, ENSG00000247735, SKI, NUSAP1, PPARGC1B, HIVEP1, PWWP2A, ENSG00000262678, UTP20, ATP8B1, AUTS2, AP005328.1, SLF2,
RTN2, UQCRC2, ACSM5, SBF1, BMP2K-DT, AC026471.1, GMEB1, ZNF281, ZC3H7A, ARHGAP45, NAPB, FEM1B, PTGER1, ENSG00000224086, AMOTL2, LINC02569, DSP, ZNF618, AC024267.6, HNRNPAB, LOC124905013, PCLO, PQBP1, SOCS2-AS1, RFC1,
ENSG00000271099, MICB, XXYLT1, ZDHHC18, LOC124902280, PPP1R14A, ENSG00000265028, LTA4H, AC012676.3, SH3GL3, DENND6A-DT, CLK1, AC008750.5, IER5L, TWSG1-DT, ENSG00000268889, EMD, SLC2A1, ZMYM4, RNU1-89P, POFUT4, AC011498.1, CDYL, SIDT2, TSPAN10,
EPS15L1, LOC101929270, ITGA1, LANCL2, PLEKHO2, DCXR, ARFRP1, TMEM191B, LSM5, PTPN18, TRABD, CSTF2, RNF150, NEK9, SSBP2, RGN, TBC1D20, DHX32, NEK4, LINC00958, CTPS1, SAXO1, ENSG00000282996, ARHGAP19-SLIT1, ZNF214,
EIF2B1, ELOVL7, TSC22D2, ZNF862, FKBP2, AKAP8L, LINC02739, CYP26A1, IMP4, CYSTM1, AGFG1, CDAN1, SNORA24, HELQ, DCAF13, ENSG00000266929, HLX, FIG4, SLC16A13, ASB2, SNORD1C, PNN-AS1, SNORA17B, BAX, PTOV1,
CHMP6, UMAD1, NAA35, FZD4, MAGT1, NEU4, KAAG1, RPP14, RN7SL774P, COLEC11, SLC7A2, SLC34A1, UBA6-DT, NUTF2, PARP10, PTGDR2, LSM10, ENSG00000270532, ZFC3H1, ACADM, CCSAP, MIR5580, MED11, MYH14, DSC2,
RGCC, LRRC78P, SOCS5P5, ANKRD26, CDH13-AS2, C22orf46P, AC073314.1, PARP2, ZMAT2, CCRL2, TLE3, RAB3B, LINC01348, ISCA2, UBE2C, REV1, SDHAP2, EPRS1, RPL28, LINC02851, ENSG00000272410, CLDN10-AS1, RHNO1, MAPK15, PTBP2,
ZFP2, SEC22C, SUFU, CCDC144NL, TAPT1-AS1, MRPL15, ZBTB46, SEPHS1, STRADA, LRIG1, ENSG00000269107, CERCAM, CAMK2N1, ZNF639, HTRA3, DNAJB9, ENSG00000258653, PPP1R12A, SUN2, LITATS1, KPNA5, COX16, INKA2, PROSER2, MIR4734,
CDH15, PLAGL2, AGFG2, SLC2A6, OSGIN1, THOC5, AL513211.1, SMU1, ZNF419, MED22, SSR2, TAB3, TPT1, ACSM1, STAM-DT, LARP4B-DT, ENSG00000280607, COPA, IFI27, UNC93B1, PML, ERBIN, PELI1, AC023347.1, B3GNT3,
SUPT4H1, ZFP37, BMP4, DBNL, AC092941.2, BPTF, PCDH1, NRIP1, ZNF844, MIR1250, FLNB, ENSG00000264545, SEH1L, KCNC4, RBM33-DT, BAZ1A-AS1, CRLF3, PARG, ZNF691-DT, ENSG00000224680, SMARCA5, NAA16, PRSS23, ENSG00000280138, ENSG00000279656,
ENSG00000269476, ZNF512, CTNNBL1, PLEKHF2, GCM1, FMC1-LUC7L2, ZNF385A, ARPC4, ASAH1, RASSF7, CD63-AS1, ATRN, SMDT1, RPP38, COA4, GOLGB1, MIF4GD, SOS1, SHLD1, ZNF296, ZNF14, SPP1, ENSG00000260081, LRRC49, PLEKHJ1,
NOL7, KLRG1, HNRNPH3, TRA2A, ZNF34, MCPH1, ENSG00000255121, ENSG00000265401, SLC6A12, ZBTB24, SRRT, ENSG00000142539, ENSG00000228839, TPRG1L, LINC02475, IFT81, SBDSP1, ENSG00000234393, ICMT, LINC02018, AL136376.1, FAM133B, SERINC2, TCTN1, SHB,
TRIQK, ZNF528, ENSG00000237319, AL121944.1, SOCS3-DT, ZNF516-DT, PTP4A2, RMND1, ENSG00000231471, LINC01089, TBC1D10A, AAK1, PLD2, CCDC93, KATNIP, GABPB1, SLC45A4, ERFE, ALDH9A1, PTGES3L, PIERCE1, TOR1AIP1, DHTKD1, HAUS2, NAA25,
EPS15-AS1, APOBEC3G, EVA1A, COQ10A, PSMD8, YIPF2, PRDM10-DT, LINC02609, TRAPPC11, TBCEL, ENSG00000267765, FMNL3, SRARP, LIN7B, LRRC8C, GPATCH2, CCT2, VIM, ENSG00000267676, COG5, LGALS1, MINDY2-DT, SCARF2, ENSG00000228015, LRRC36,
ZNF324B, ARPC3, F10, METTL1, LINC00383, SNRPA1-DT, SNIP1, AC005256.1, NLE1, ENSG00000224063, HNRNPU, MFAP3, PMVK, PTPRK, RDH10-AS1, PPP2R3A, DHX29, TEX10, ENSG00000272994, CDT1, PEX2, ENSG00000258728, ENSG00000271119, ENSG00000278986, NME9,
SEPTIN7P2, NUAK2, AC093620.1, MAP4K3-DT, RNA5SP146, RCN3, NDRG4, NFX1, GNB5, KDM7A-DT, ENSG00000275674, AC015917.2, FNBP1L, TOP2B, WDCP, ADSS1, PSENEN, UBR7, ZNF628, AGPS, FAM111A, ENSG00000228801, NOP58, CEBPG, PBK,
PGAP6, PLK4, LRRK1, LINC01433, SLC25A25, JTB-DT, GOLGA8A, C15orf40, MCM10, AC005288.1, ZNF483, JADE1, SLC5A10, USP11, MED28-DT, ABCA7, KARS1, C3orf86P, HIPK1, P4HB, HID1, TMEM191C, HYAL1, ENSG00000271576, ACBD5,
NR1I3, PTENP1-AS, CCDC82, KDM5A, ENSG00000245059, ENSG00000258633, MTIF3, FER, AC012456.2, AC138512.1, TOR1AIP2, MAST3, GTF2IRD2, RACGAP1, ENSG00000279605, HOOK3, CATSPERG, SLC18B1, S100P, C17orf107, LCA5, SNX24, AC002470.1, ANKRD19P, AC097532.2,
TMEM129, RMI1, RAB31, CFH, SBNO1, AC004854.2, AC010907.2, SH3BGRL2, MAVS, TRIR, HLA-L, POLR2J, COL9A3, NTAN1, RNASEH1, DHDDS, QNG1, EBAG9, NPLOC4, ENSG00000261332, EPS8, GFER, ARHGAP31, ABHD14A-ACY1, UBL4A,
SAMHD1, UNC5B, NPEPPSP1, LSM2, CYP17A1-AS1, ZNF837, H2BC5, AC020656.2, UTP6, ENSG00000255585, CDC37, KIF16B, MIR3945HG, BMS1P1, B2M, MIR6089, MRPL14, CERS5, ENSG00000233934, UBE4B, CCT3, GMPR, ZNF704, GID4, EDF1,
BCAT2, AC022509.4, TMEM147-AS1, PRODHLP, MAK16, STK24, HMGN4, TGIF1, TUSC2, ENSG00000271853, ENSG00000228350, ENSG00000229862, SEMA4G, TRIM35, DIRC3, LOC105374796, AP2A2, CLIP2, ICAM3, USPL1, TINAGL1, RIGI, PXN, ENSG00000215023, ZCWPW2,
ZNF23, ENSG00000264538, CMPK1, NXT2, MRPS9, SGSH, PHC1, SHMT2, SERHL, FAM86EP, SCNN1D, DNM3, TMEM123-DT, ESYT3, AL357314.1, SIAE, CD70, TMA16, COPG1, MTRES1, NR2C1, PRR5, RNU6-951P, SNORA71E, SCAND1,
CAT, C1D, TET3, PRNP, ZNF605, TENT4B, ANKHD1-EIF4EBP3, RASGRF2, SUGT1-DT, AC009269.5, ELN-AS1, DOCK8, ZNF107, KLHL28, IGDCC4, RNU1-19P, ENSG00000255073, H2AZ2-DT, CHML, MTMR14, RNU2-32P, ENSG00000251131, MIR4470, CYFIP2, BUD13-DT,
CKAP2, SCARB1, SEMA3B, CETN1, RAB33B-AS1, SYNE4, ITIH2, AC087752.3, ENSG00000178082, SHARPIN, AC022784.3, SOCS7, RINL, SPRED3, ABCC6P1, TMEM263-DT, PEPD, LOC105375743, DFFA, AK6, LYSMD4, AC092295.1, PPP1R16A, EGR2, PKD1L2,
PKMP3, EPHB4, BAZ1B, ELOA-AS1, DCLRE1C, PODXL2, GCA, HDAC11, ENSG00000255339, TMEM223, CPNE8, VTA1, BKGD, ENSG00000274934, ENSG00000259717, NCSTN, PALS2, KCNQ5, GNAZ, BNIP3, MIR1538, GSAP, ENSG00000279925, SATB2-AS1, C18orf54,
WDFY3-AS2, ENSG00000273998, FAM217B, DCUN1D2, MED13L, HADHA, NUFIP1, NAA20, RNF214, IAH1, TNFAIP3, AGBL5, ENSG00000257341, HP1BP3, MAP3K4, GPR155, ENSG00000237643, NSUN3, NALT1, ATP2C1, SLC44A3-AS1, NAGLU, AIMP2, MZT1, IGLV2-33,
ITPA, HFM1, MCMBP, SPOPL, ENSG00000255198, TMX4, XPA, IL13RA1, SCLY, VCPIP1, CRACD, ERO1A, POFUT2, NTHL1, AC116036.2, CAND2, NSMF, IHH, SPRTN, ZNF254, RALGDS, ZIM2, TNNC1, ENSG00000273004, TRMT44,
MRPS22, DGKK, RHBDF2, PFAS, AC012306.2, SERPINA10, TMEM97, SCCPDH, CTB-1I21.1, ING2-DT, STUB1-DT, ERCC4, PSMD13, LOC124905119, RN7SKP130, RP9P, ENSG00000272916, MPG, ANPEP, LINC02542, AC134772.1, STX11, RSPH14, ADGRA3P1, WFIKKN1,
GLMP, STXBP5, ZNF45, ENSG00000214796, DNAH8, ULK1, TRMT10B, ABHD3, AIRIM, CSNK2A2, ETFDH, LEMD3, VPS50, NECTIN4, TRMT10A, TCN2, LMAN1, GIT2, AGAP3, TMEM258, TRIM7, CFAP74, ARL2-SNX15, CDKN2C, PTPRF,
NOD2, ATAT1, HCG15, SPMAP2L, AL583839.1, ALG8, ENSG00000156273, DHRS3, ENSG00000280161, SNURF, AADACP1, ADISSP, USP4, AL157813.1, TIMM10, BRMS1, CARS2, PSMD6, CA5A, ETV2, EED, IRX3, GLS, FOXP4, MNMIP1,
MIR4673, FAH, ZNF282, POLR2F, AC022146.2, ENSG00000256966, COQ8B, TTK, AC009229.3, GPHRA, TGFBR3, TSPAN13, MKRN3, TFIP11, FBRS, ENSG00000240429, MGAT5, ENSG00000279322, KIFC1, ENSG00000259275, CDC45, AL133551.1, GLI4, ENSG00000231513, PKP3,
MLYCD, DMTN, DIS3L-AS1, SEC24B-AS1, DMAP1, PPP2R5A, ARL2, MYBPC1, MARF1, NUP42, C8orf44, FAM186A, ASB16, CCP110, DXO, AC092720.1, GAS5, RPS21, MACROH2A1, PRKD2, BMP8B, MEF2A, DDX11, PEA15, RPL35A,
IQCN, SLC12A9-AS1, NT5C3B, KCTD7, DCTN6, INTS6L-AS1, DYNLL2-DT, SRSF7, PRKAA2, ACOT7, AL356414.1, ZNF491, CENPS-CORT, AC117394.2, PCED1B, PPCS, AC100778.3, TTC12, GLOD5, ERP44, AMBRA1, GSTA4, B3GALNT2, EEPD1, AC068205.2,
FIP1L1, LINC01291, CARD10, C8orf76, MANBAL, TNFSF14, PELO-AS1, ENSG00000220412, TSTD2, LOC124904863, TSR1, EOLA2-DT, ALDH6A1, ROR2, KIAA1217, CYC1, ENSG00000254363, HLF, ZRSR2, RPL23A, FKBP1A, TMPPE, DENND4A, DONSON, MAEA,
DLL3, ENSG00000262099, RNASE12, SHROOM1, C12orf76, MIR659, SYPL1, PRORP, ZNF432, SCG3, ACAD8, PCED1B-AS1, ANKRD12, ENSG00000272679, ENSG00000281501, HNRNPUL2, ASTN2, ERGIC1, TMEM139, CDC42BPG, ACACB, PNPLA4, TEDC2, AKAP1, AP1M2,
AC087388.1, AL121761.1, AC008738.6, PTPRC, PLEKHG3, DUSP3, MIR7155, ENSG00000279068, RAB2B, AXIN1, RPS2, AP001625.2, SIRAL2, NBPF15, FMO4, ARHGEF26-AS1, VPS35, BBS9, SORBS2, SAT1, EIF3J, PFKFB3, CFLAR-AS1, LRP12, JAM3,
KCTD9, SLC30A1, EIF4A3, SLC22A15, IGF2, ENSG00000225650, TLE2, ARSA, SHMT1, KLHL26, GRTP1, MAPRE3, CASC2, LINC02864, HIGD1A, B3GALT9, DHDH, PDSS1, ZPLD2P, PPME1, TRIP10, FBXO43, ENSG00000268364, RIOK3, GGA2,
HEATR5A-DT, TBX19, SMTN, EXTL2, MIR4317, NRL, ARFIP2, HMOX1, SOWAHD, CFAP52, PPP5C, LOC105371240, RPS27A, WNT2B, ATF7IP2, TSPYL4, HAAO, ARL6IP1, LUZP1, MRPL11, ZFYVE9, MIR548AW, RBBP8, PRCP, INPP5J,
ENSG00000272721, MIR3651, SYNE1, UBR1, UACA, CTBP1-DT, ENSG00000278234, H4C8, SYNGR1, RBM25, CFAP97, XBP1, BNIP1, AC010654.1, SHH, AFF4, CNPPD1, DDX19A-DT, ENSG00000270024, MELTF-AS1, PXYLP1, WDR6, CA9, UBE2V2, RFXAP,
ENSG00000253618, SERPINH1, ENSG00000188002, ARHGEF18, AC114271.1, GLRX2, GPI, CBY1, STK10, CLTA, GTF2IRD2B, ENSG00000234062, CBX6, MARVELD3, WNT9B, PDE1B, FAM47E, GNA13, FBXW7, RIBC2, ENSG00000223473, MORN4, KLHL17, CPN1, IFIT2,
HCCS-DT, FCHO1, CAPN1, ENSG00000277583, ENSG00000274755, LINC01436, SNX17, FAM220A, IFITM3, MEF2D, ATF2, SNRNP40, GCSH, VIPAS39, ACER3, TUBA4B, CLN6, ZNF585B, COMMD3, ST3GAL5, PLXNC1, PCNX4-DT, ITK, AL359915.1, WARS2-AS1,
LINC03143, DLL4, PHB1, C18orf32, TIGD4, TGFBR1, RIPOR3, KRIT1, NTN4, TBCCD1, TRAPPC12, XIST, YEATS2, TRAPPC13, ENSG00000234261, UGCG, SNORD35B, H2AC4, ENSG00000283332, AL022313.2, VMA12, HIBADH, ZNF490, NFATC2IP, SAP30L,
ENSG00000226074, LINC00479, LOC124900637, OAS1, HELZ, ORAI1, ZNF546, ENSG00000257433, ENSG00000196951, AL139424.1, RRP1, ENSG00000254762, AL132712.1, CAND1, DBR1, ENSG00000267280, SNX30-DT, TEX14
